tRNA 5'-leader removal
Canis lupus familiaris, Gene Ontology annotations

Generation of the mature 5'-end of the tRNA, usually via an endonucleolytic cleavage by RNase P.

Identifier: GO:0001682
Synonyms: tRNA 5' leader removal
Parent terms: is a tRNA 5'-end processing
Aspect: biological process
Evidence codes: IBA biological aspect of ancestor; IEA electronic annotation

Genes annotated directly (3):
- LOC486757 (ribonuclease P protein subunit p25-like protein): involved in, IBA; IEA
- PRORP (protein only RNase P catalytic subunit): involved in, IBA; IEA
- RPP25 (ribonuclease P and MRP subunit p25): involved in, IBA; IEA

Genes annotated directly: involved in, IEA (4):
POP4 POP7 RPP30 SSB

Genes annotated directly: involved in, IEA; IBA (4):
RPP40, POP5, RPP38, POP1
